PMC3152897-1755-8794-4-59-S2.XLS-Module14-SMAD3 SMAD3
Homo sapiens, Enrichr library Rummagene transcription factors

Study: PMC3152897
Set type: gene sets mined from supplementary tables of open-access papers
Resource: https://rummagene.com/

Genes (62):
TRAF3IP2, HLA-DQA2, PTN, CASP2, LAMC1, UBR1, LAMA3, EEF1G, HCRT, PTPRN, MDFI, LAMA4, WASHC3, PFN2, ANK3, LAMTOR5, MED31, LAMC3, LAMB2, HLA-DQB1, LAMB1, UNC119, DAP, LAMA1, MMP2,
HLA-DQB2, PTPRS, MADD, EFEMP2, SNAPIN, MAF1, VOPP1, CCSER2, TUBB2A, CEP126, LAMC2, RAB35, ATF7IP, LRIF1, BRD7, KAT5, GPRASP1, TLE1, BTBD10, VPS13D, APLP1, UTP14A, COPS6, SETDB1, CRADD,
SMAD2, ATXN7L2, PIDD1, RIF1, SUMO2, FEZ1, EIF4A2, RABIF, HLA-DQA1, LAMA2, LAMA5, UTP14C
